ectodermal dysplasia 11B
Xenopus tropicalis, Alliance of Genome Resources disease annotations

A hypohidrotic ectodermal dysplasia that has material basis in homozygous or compound heterozygous mutation in the EDARADD gene on chromosome 1q42-q43.

Identifier: DOID:0111654
Synonyms: ECTD11B; ectodermal dysplasia 11B, hypohidrotic/hair/tooth type, autosomal recessive
Parent terms: is a autosomal recessive disease; is a hypohidrotic ectodermal dysplasia
Evidence codes: IEA electronic annotation

Associated genes (1):
- edaradd (EDAR associated via death domain): implicated via orthology, IEA based on EDARADD (Hsa)
